# regulation of nephron tubule epithelial cell differentiation

Organism: Homo sapiens
Source: miEAA, miRPathDB GO Biological process mature

microRNAs (8):
- hsa-miR-200b-5p
- hsa-miR-200a-5p
- hsa-miR-199b-5p
- hsa-miR-223-3p
- hsa-miR-199a-5p
- hsa-miR-141-3p
- hsa-miR-29b-3p
- hsa-miR-200a-3p
